Gene set: DCN
Species: Homo sapiens
Database: Harmonizome dataset Pathway Commons Protein-Protein Interactions
Description: decorin. The protein encoded by this gene is a small cellular or pericellular matrix proteoglycan that is closely related in structure to biglycan protein. The encoded protein and biglycan are thought to be the result of a gene duplication. This protein is a component of connective tissue, binds to type I collagen fibrils, and plays a role in matrix assembly. It contains one attached glycosaminoglycan chain. This protein is capable of suppressing the growth of various tumor cell lines. There are multiple alternatively spliced transcript variants known for this gene. This gene is a candidate gene for Marfan syndrome. [provided by RefSeq, Jul 2008] (NCBI Entrez Gene Database, 1634)
Link: http://www.ncbi.nlm.nih.gov/gene/1634
Set type: interacting protein
Association: protein-protein associations from low-throughput or high-throughput protein-protein interaction data
Measurement: association by data aggregation

Genes (57):
- EGFR (epidermal growth factor receptor)
- COL4A6 (collagen type IV alpha 6 chain)
- CHST14 (carbohydrate sulfotransferase 14)
- CHST11 (carbohydrate sulfotransferase 11)
- CSGALNACT2 (chondroitin sulfate N-acetylgalactosaminyltransferase 2)
- FLNA (filamin A)
- IGF2 (insulin like growth factor 2)
- CHST13 (carbohydrate sulfotransferase 13)
- INS (insulin)
- B3GALT6 (beta-1,3-galactosyltransferase 6)
- CHPF2 (chondroitin polymerizing factor 2)
- THBS1 (thrombospondin 1)
- COL14A1 (collagen type XIV alpha 1 chain)
- COL1A1 (collagen type I alpha 1 chain)
- GXYLT1 (glucoside xylosyltransferase 1)
- COL1A2 (collagen type I alpha 2 chain)
- MMP7 (matrix metallopeptidase 7)
- AHSG (alpha 2-HS glycoprotein)
- BRCA1 (BRCA1 DNA repair associated)
- B3GAT2 (beta-1,3-glucuronyltransferase 2)
- TNF (tumor necrosis factor)
- DSE (dermatan sulfate epimerase)
- ELN (elastin)
- CHST9 (carbohydrate sulfotransferase 9)
- MMP3 (matrix metallopeptidase 3)
- MET (MET proto-oncogene, receptor tyrosine kinase)
- UST (uronyl 2-sulfotransferase)
- MMP14 (matrix metallopeptidase 14)
- INSR (insulin receptor)
- DPT (dermatopontin)
- COL5A1 (collagen type V alpha 1 chain)
- COL4A3 (collagen type IV alpha 3 chain)
- COL4A1 (collagen type IV alpha 1 chain)
- COL4A4 (collagen type IV alpha 4 chain)
- FBN1 (fibrillin 1)
- COL4A5 (collagen type IV alpha 5 chain)
- B3GAT1 (beta-1,3-glucuronyltransferase 1)
- C1QA (complement C1q A chain)
- CCN4 (cellular communication network factor 4)
- CHST15 (carbohydrate sulfotransferase 15)
- CHPF (chondroitin polymerizing factor)
- CHSY1 (chondroitin sulfate synthase 1)
- CHSY3 (chondroitin sulfate synthase 3)
- FN1 (fibronectin 1)
- MMP2 (matrix metallopeptidase 2)
- SFTPD (surfactant protein D)
- COL6A1 (collagen type VI alpha 1 chain)
- PLA2G2A (phospholipase A2 group IIA)
- DSEL (dermatan sulfate epimerase like)
- CHST7 (carbohydrate sulfotransferase 7)
- TGFB1 (transforming growth factor beta 1)
- CHST12 (carbohydrate sulfotransferase 12)
- CSGALNACT1 (chondroitin sulfate N-acetylgalactosaminyltransferase 1)
- B4GALT7 (beta-1,4-galactosyltransferase 7)
- B3GAT3 (beta-1,3-glucuronyltransferase 3)
- CHST3 (carbohydrate sulfotransferase 3)
- TGFB2 (transforming growth factor beta 2)
